Organism: Homo sapiens
Source: Harmonizome dataset Pathway Commons Protein-Protein Interactions
Set type: interacting protein
Association: protein-protein associations from low-throughput or high-throughput protein-protein interaction data
Measurement: association by data aggregation

Genes (720):
AARS1, AARS2, AASS, ABCB7, ABCC2, ABCF1, ACACA, ACAD9, ACADVL, ACLY, ACOT13, ACOT9, ACTBL2, ACTN4, ACTR3, AFDN, AFG3L2, AGK, AHNAK, AIFM1, AIMP2, AKR1C1, ALDH18A1, ALDH1B1, ALDH1L2,
ALDH2, ALDH3A2, ALDOA, ALDOC, ALYREF, ANP32B, ANXA1, ANXA2, AP2A1, AP2A2, AP2B1, AP2M1, APOBEC3C, ARF6, ARHGEF1, ARL1, ARL2, ARMC10, ARPC3, ARPC4, ATAD3A, ATAD3B, ATP12A, ATP5F1A, ATP5F1B,
ATP5F1C, ATP5MF, ATP5MG, ATP5PB, ATP5PD, ATP6V1B2, BAG2, BAG6, BASP1, BLOC1S1, BMP2K, BROX, BZW2, C1QBP, CA4, CACYBP, CAND1, CAP1, CAPZA1, CAPZB, CBX3, CCT2, CCT4, CCT5, CD59,
CDK5RAP3, CELF2, CFL1, CHCHD1, CIAO1, CKAP5, CLEC4M, CLIC2, CLIC5, CLNS1A, CLPX, CLTB, CLTC, CNN2, CNOT1, CNP, CNTN1, COA3, COMT, COPB1, COPE, COQ8A, CORO1B, CORO1C, COX15,
COX4I1, COX5A, COX5B, COX6A1, COX6A2, COX6B1, COX6C, COXFA4, CPNE1, CPSF6, CPSF7, CPT2, CSNK2A1, CSNK2B, CYC1, DAB2, DAP3, DBT, DDX1, DDX18, DDX28, DDX47, DDX6, DHX15, DHX30,
DIAPH1, DIMT1, DIRAS2, DLD, DNAJA3, DNAJB1, DNAJB12, DPYSL2, ECH1, ECI1, ECPAS, EEF1A1, EEF1B2, EEF2, EFTUD2, EIF2S3, EIF3B, EIF3F, EIF3K, EIF4A1, EIF4H, EIF5, EIF5B, ELAVL1, EMG1,
ENO1, EPB41, EPB41L3, EPN1, EPS15, ERAL1, ERLIN2, ESYT1, ESYT2, ETFA, FAAH, FAHD1, FAM234A, FARS2, FARSB, FASTKD1, FASTKD2, FAU, FBN2, FBXO6, FDFT1, FECH, FEN1, FERMT3, FLAD1,
FLNA, FLNB, FLOT1, FLOT2, FN1, FOLH1, FSCN1, FUS, G6PD, GADD45GIP1, GALE, GAR1, GART, GDI2, GFAP, GLDC, GLRX3, GLUD1, GMPS, GNAI3, GNAO1, GNAZ, GNB1, GNB2, GPM6A,
GRPEL1, GRSF1, GSTK1, GSTO1, GTPBP10, GTPBP4, H1-5, H2AC1, H2AC13, H2AZ2, H2BC11, H2BC12L, HADHA, HARS2, HDAC1, HDHD5, HK1, HLA-B, HMGA1, HMGB1, HMGB2, HNRNPDL, HNRNPF, HNRNPH2, HNRNPK,
HSD17B10, HSPA1B, HSPA5, HSPA8, HSPA9, HSPB1, HSPD1, HSPG2, HTT, IDI1, IGF2BP2, IGF2BP3, IGF2R, ILF3, ILK, IMMT, IMPDH2, INPP5D, IPO4, IPO5, IQGAP1, IRAG1, IRAK2, ISCA1, ITGA4,
ITGA5, ITGAV, ITGB1, KANK2, KARS1, KBTBD3, KIDINS220, KPNA2, KPNB1, KRT1, KRT10, KRT18, KRT2, KRT31, KRT5, LAMTOR1, LANCL1, LASP1, LCP1, LDHA, LDHB, LETM1, LGALS1, LMNA, LONP1,
LRBA, LRPPRC, LRRC59, LSM12, MACF1, MAGED1, MALSU1, MAP4, MAPRE1, MCAT, MCCC2, MCM2, MCM3, MCM6, MCU, MDH2, MDN1, ME2, METTL17, MMAB, MME, MMUT, MOV10, MPP1, MRM1,
MRM3, MRPL1, MRPL10, MRPL11, MRPL12, MRPL13, MRPL14, MRPL15, MRPL16, MRPL17, MRPL18, MRPL19, MRPL2, MRPL20, MRPL21, MRPL22, MRPL24, MRPL27, MRPL28, MRPL3, MRPL32, MRPL37, MRPL39, MRPL4, MRPL40,
MRPL41, MRPL43, MRPL44, MRPL46, MRPL47, MRPL48, MRPL49, MRPL50, MRPL51, MRPL54, MRPL55, MRPL58, MRPL9, MRPS10, MRPS11, MRPS14, MRPS15, MRPS16, MRPS17, MRPS18A, MRPS18B, MRPS2, MRPS21, MRPS22, MRPS23,
MRPS24, MRPS25, MRPS26, MRPS27, MRPS28, MRPS30, MRPS31, MRPS34, MRPS35, MRPS5, MRPS6, MRPS7, MRPS9, MRRF, MRTO4, MSN, MTDH, MTG1, MTHFD1, MTIF2, MTPAP, MTRES1, MYH10, MYH9, MYL12B,
MYL4, MYL6, NAA15, NACA, NAPA, NAPG, NARS1, NAT10, NCBP1, NCSTN, NDUFA10, NDUFA11, NDUFA12, NDUFA13, NDUFA2, NDUFA5, NDUFA6, NDUFA7, NDUFA8, NDUFAF1, NDUFAF3, NDUFB10, NDUFB11, NDUFB3, NDUFB4,
NDUFB5, NDUFB6, NDUFB7, NDUFB8, NDUFB9, NDUFC2, NDUFS1, NDUFS2, NDUFS3, NDUFS4, NDUFS5, NDUFS6, NDUFS7, NDUFS8, NDUFV1, NDUFV2, NDUFV3, NECAP2, NEGR1, NGRN, NHERF1, NHP2, NIPSNAP1, NME4, NNT,
NOA1, NOLC1, NOP58, NPM1, NPTN, NSUN4, NTM, NUCKS1, NUCLEOLIN, NUP155, NUP205, NUP210, OAT, OLA1, OPA1, OPCML, OXA1L, PA2G4, PAFAH1B2, PAICS, PARS2, PCCB, PCNA, PDAP1, PDCD10,
PDCD5, PDHB, PDIA5, PDIA6, PDK3, PDLIM5, PELP1, PFKL, PFKP, PGAM5, PGK1, PHB1, PHB2, PHGDH, PI4KA, PICALM, PKM, PLP1, PMPCA, PMPCB, PNPT1, POLDIP2, POLR1C, POLR2C, POLRMT,
POTEH, PPID, PPP1CA, PPP2CA, PPP2R1A, PRDX3, PRDX4, PRDX5, PRDX6, PRKCB, PRMT1, PRMT5, PRNP, PRORP, PRPF19, PRPF4, PRPS2, PSEN1, PSMA2, PSMA5, PSMA6, PSMB1, PSMB2, PSMB3, PSMB5,
PSMC6, PSMD11, PSMD13, PSMG1, PSMG2, PTCD1, PTCD3, PTGES3, PUF60, PUS1, PUSL1, PYCR2, QARS, QKI, RAB10, RAB11B, RAB35, RAB5C, RAB7A, RAC1, RAE1, RALY, RAP1B, RAP2B, RARS2,
RBBP4, RBFA, RBM12, RBM39, RCC1, RCC1L, RCC2, RNF2, RNH1, RPA1, RPA2, RPL10A, RPL12, RPL13A, RPL14, RPL15, RPL21, RPL23A, RPL24, RPL27A, RPL28, RPL29, RPL30, RPL31, RPL35,
RPL36, RPL4, RPL5, RPL6, RPL7, RPL8, RPLP2, RPN1, RPS10, RPS15, RPS16, RPS23, RPS24, RPS25, RPS26, RPS7, RPUSD3, RPUSD4, RSU1, RTCB, RTRAF, RUVBL1, RUVBL2, SACK1F, SAR1A,
SARS2, SCRIB, SDF4, SDHA, SDHB, SEC22B, SEC23B, SEC24C, SEC61B, SEPTIN2, SEPTIN7, SEPTIN9, SET, SF1, SF3A3, SF3B1, SFXN1, SHMT2, SIPA1, SIRPA, SIRT3, SLC16A1, SLC25A1, SLC25A10, SLC25A11,
SLC25A12, SLC25A13, SLC25A18, SLC25A3, SLC25A4, SLC25A5, SLC25A6, SLC3A2, SLC6A1, SLIRP, SMAP2, SMCHD1, SNAP23, SNAP25, SND1, SNRNP70, SNRPA, SNRPB, SNRPD3, SNRPE, SNU13, SPTBN1, SRI, SRP14, SRSF1,
SRSF11, SRSF3, SRSF9, SSB, SSBP1, SSR4, ST13, STIP1, STOM, STOML2, STON2, STX1A, STX1B, STX4, STXBP1, STXBP3, SUB1, SUCLA2, SUPT5H, SUPV3L1, SYNCRIP, SYP, SYT2, TARS1, TARS2,
TEFM, TFAM, TFB1M, TFRC, TGM2, THNSL1, THY1, TIMM21, TK1, TKT, TLN1, TM9SF1, TMLHE, TMT1A, TNPO1, TOP1, TPM3, TPP1, TPR, TRAP1, TRMT10C, TRUB2, TSC22D1, TTC9C, TTLL12,
TUBB4B, TUBB6, TUBB8, TUFM, TWNK, U2AF1, UBAC2, UBC, UBE2L3, UBE2M, UBE2N, UQCRC1, UQCRC2, UQCRFS1, UQCRH, USP15, USP39, UTRN, VAPA, VARS2, VASP, VCL, VDAC1, VDAC2, VDAC3,
VPS26A, VPS28, VPS35, XPO1, XRCC5, XRCC6, YARS2, YBX1, YES1, YME1L1, YTHDF2, YWHAB, YWHAE, YWHAG, YWHAH, YWHAQ, YWHAZ, ZMPSTE24, ZW10, ZYX

Set: NDUFA9
NADH dehydrogenase (ubiquinone) 1 alpha subcomplex, 9, 39kDa. The encoded protein is a subunit of the hydrophobic protein fraction of the NADH:ubiquinone oxidoreductase (complex I), the first enzyme complex in the electron transport chain located in the inner mitochondrial membrane. A pseudogene has been identified on chromosome 12. [provided by RefSeq, May 2010] (NCBI Entrez Gene Database, 4704)
Link: http://www.ncbi.nlm.nih.gov/gene/4704
